Disease: mitochondrial complex III deficiency nuclear type 3
Species: Homo sapiens
Database: GenCC gene-disease validity submissions
Identifier: MONDO:0014064

Genes (1):
- UQCRB (ubiquinol-cytochrome c reductase binding protein): limited (autosomal recessive, Ambry Genetics); limited (unknown, Labcorp Genetics (formerly Invitae)) PMID:12709789 PMID:25446085; strong (autosomal recessive, G2P); strong (autosomal recessive, PanelApp Australia) PMID:12709789 PMID:23281071
